Organism: Danio rerio
Source: FishEnrichr library KEGG 2019
Set type: genes taking part in a curated pathway

Genes (123):
adcy1a, adcy1b, adcy2a, adcy2b, adcy3a, adcy5, adcy6a, adcy6b, adcy7, adcy8, adcy9, adrb1, adrb3a, adrb3b, cdk1, csnk1da, csnk1db, drd1a, drd1b, drd2a, drd2b, drd2l, egf, egfra, gja1b,
gjd2b, gna11a, gna11b, gna14, gna15.1, gna15.4, gnai1, gnai2a, gnai2b, gnai3, gnaia, gnaq, gnas, grb2a, grb2b, grm1a, grm1b, grm5a, grm5b, gucy1a1, gucy1a2, gucy1b1, gucy1b2, hrasa, hrasb,
htr2aa, htr2ab, htr2b, htr2cl1, itpr1a, itpr1b, itpr2, itpr3, kras, lpar1, map2k1, map2k2a, map2k2b, map2k5, map3k2, mapk1, mapk3, mapk7, nras, pdgfaa, pdgfab, pdgfba, pdgfbb, pdgfc, pdgfd,
pdgfra, pdgfrb, plcb2, plcb3, plcb4, prkacaa, prkacab, prkacba, prkacbb, prkcaa, prkcab, prkcba, prkcbb, prkcg, prkg1a, prkg2, prkg3, raf1a, raf1b, si:ch211-132f19.7, si:dkey-206f10.1, sos1, sos2, src, tjp1b,
tuba1a, tuba1b, tuba1c, tuba2, tuba4l, tuba5, tuba7l, tuba8l2, tuba8l3, tuba8l4, tubb1, tubb2, tubb2b, tubb4ba, tubb4bb, tubb4bl, tubb5, tubb6, zgc:123292, zgc:123298, zgc:153264, zgc:55558, zgc:65894

Gene list: Gap junction
